Gene list: Presynaptic grid
Species: Homo sapiens
Database: Enrichr library Jensen COMPARTMENTS
Set type: proteins located in a subcellular compartment
Resource: http://compartments.jensenlab.org/

Genes (15):
- GRM1 (glutamate metabotropic receptor 1)
- GRM8 (glutamate metabotropic receptor 8)
- ALB (albumin)
- GRM7 (glutamate metabotropic receptor 7)
- GRIK2 (glutamate ionotropic receptor kainate type subunit 2)
- GYPE (glycophorin E (MNS blood group))
- GRM5 (glutamate metabotropic receptor 5)
- GRM2 (glutamate metabotropic receptor 2)
- SLAMF1 (signaling lymphocytic activation molecule family member 1)
- GRIK5 (glutamate ionotropic receptor kainate type subunit 5)
- GRM4 (glutamate metabotropic receptor 4)
- PLPP6 (phospholipid phosphatase 6)
- BSN (bassoon presynaptic cytomatrix protein)
- KARS1 (lysyl-tRNA synthetase 1)
- TIMM8A (translocase of inner mitochondrial membrane 8A)
